negative regulation of protein-containing complex assembly (GO:0031333)
Mus musculus, miEAA, GO Annotations indirect mature

microRNAs (74):
mmu-miR-362-3p, mmu-miR-133a-3p, mmu-miR-466f-3p, mmu-miR-24-3p, mmu-miR-145a-5p, mmu-miR-344d-3p, mmu-miR-466q, mmu-miR-448-5p, mmu-miR-324-3p, mmu-miR-301b-3p, mmu-miR-3065-5p, mmu-miR-211-5p, mmu-miR-129-1-3p, mmu-miR-3064-3p, mmu-miR-124-3p, mmu-miR-15a-5p, mmu-miR-335-3p, mmu-miR-693-5p, mmu-miR-330-5p, mmu-miR-205-5p, mmu-miR-665-3p, mmu-miR-20a-5p, mmu-miR-290a-5p, mmu-miR-669f-3p, mmu-miR-1896,
mmu-miR-3110-5p, mmu-miR-149-5p, mmu-miR-694, mmu-miR-3473d, mmu-miR-191-5p, mmu-miR-29b-3p, mmu-miR-129-2-3p, mmu-miR-329-3p, mmu-miR-344-3p, mmu-miR-3085-3p, mmu-miR-410-3p, mmu-miR-709, mmu-miR-30e-5p, mmu-miR-466o-3p, mmu-miR-1195, mmu-miR-674-5p, mmu-miR-495-3p, mmu-miR-1192, mmu-miR-7b-5p, mmu-miR-3470b, mmu-miR-5125, mmu-miR-3099-3p, mmu-miR-125b-2-3p, mmu-miR-204-5p, mmu-miR-3089-5p,
mmu-miR-758-3p, mmu-miR-590-3p, mmu-miR-669c-3p, mmu-miR-3058-5p, mmu-miR-804, mmu-miR-3064-5p, mmu-miR-155-5p, mmu-miR-215-5p, mmu-miR-466l-3p, mmu-miR-132-3p, mmu-miR-224-5p, mmu-miR-26a-5p, mmu-miR-344e-3p, mmu-miR-681, mmu-miR-466m-3p, mmu-miR-297a-5p, mmu-miR-362-5p, mmu-miR-324-5p, mmu-miR-467f, mmu-miR-292a-5p, mmu-miR-1a-3p, mmu-miR-340-5p, mmu-miR-17-5p, mmu-miR-706
